MYB62 binding targets (part 1 of 2)
Arabidopsis thaliana, Plant Cistrome DAP-seq (O'Malley et al. 2016)

Family: MYB
Product: myb domain protein 62
GEO sample: GSM1925463
Assay: DAP-seq on PCR-amplified, unmethylated leaf genomic DNA
Peaks: 12954
Target rule: peak summit from 1,000 bp upstream to 200 bp downstream of the gene start

Genes with a peak near their start (3972):
4CL3, 5PTASE11, A/N-InvB, AAC2, AACT1, AAE13, AAE16, AAE18, AAE2, AAE7, AAP3, AAP8, ABA4, ABCB1, ABCB11, ABCB17, ABCB2, ABCB20, ABCB21, ABCB26, ABCB7, ABCB9, ABCD2, ABCF1, ABCG18,
ABCG20, ABCG23, ABCG30, ABCG32, ABCG33, ABCG4, ABCG6, ABCI12, ABCI13, ABCI19, ABF2, ABIL2, ABO5, ACA.l, ACA11, ACA3, ACA9, ACBP1, ACBP6, ACHT4, ACL5, ACLA-1, ACLA-2, ACLA-3, ACLB-1,
ACLB-2, ACO1, ACP3, ACR12, ACR7, ACS10, ACT12, ACT7, ACX2, ADF10, ADF11, ADL6, ADPG1, ADR1, ADR1-L3, ADT1, ADT4, ADT6, AER, AFB2, AFP3, AGD1, AGD2, AGL21, AGL24,
AGL34, AGL39, AGL49, AGL61, AGL77, AGL91, AGO9, AGP19, AGP2, AGP6, AGT2, AHL18, AHP1, AHP3, AIP2, AKR2B, AL2, AL4, AlaAT1, ALDH3F1, ALDH3H1, ALMT1, AMI1, AMT1;1, AMT1;3,
ANK, ANK1, AO4, AOP3, AOS, AP19, AP3, APC4, APD1, APG1, APG10, APG2, APG5, APO2, APPR6, APR1, APRR2, APT4, APT5, APX5, APY1, ARAC5, ARF12, ARF19, ARFB1B,
ARI1, ARO4, arpc2b, ARPC3, ARR3, ARR7, ARSK1, AS2, ASB1, ASD1, ASE1, ASG7, ASP4, AST56, ASY2, AT1G01073, AT1G01230, AT1G01260, AT1G01350, AT1G01355, AT1G01453, AT1G01570, AT1G01970, AT1G02110, AT1G02210,
AT1G02391, AT1G02470, AT1G02480, AT1G02890, AT1G03320, AT1G03350, AT1G03390, AT1G03540, AT1G03570, AT1G03640, AT1G03650, AT1G03660, AT1G03830, AT1G04140, AT1G04200, AT1G04230, AT1G04770, AT1G04778, AT1G04840, AT1G04850, AT1G05060, AT1G05270, AT1G05290, AT1G05380, AT1G05450,
AT1G05730, AT1G05860, AT1G05925, AT1G05970, AT1G05980, AT1G05990, AT1G06000, AT1G06002, AT1G06010, AT1G06100, AT1G06200, AT1G06210, AT1G06265, AT1G06340, AT1G06475, AT1G06500, AT1G06515, AT1G06550, AT1G06560, AT1G06630, AT1G06645, AT1G06650, AT1G06923, AT1G06990, AT1G07210,
AT1G07220, AT1G07270, AT1G07280, AT1G07300, AT1G07450, AT1G07460, AT1G07470, AT1G07750, AT1G07795, AT1G07860, AT1G07901, AT1G08040, AT1G08210, AT1G08230, AT1G08270, AT1G08280, AT1G08340, AT1G08360, AT1G08390, AT1G08610, AT1G08800, AT1G08870, AT1G09290, AT1G09330, AT1G09470,
AT1G09480, AT1G09575, AT1G09665, AT1G09740, AT1G09880, AT1G10000, AT1G10020, AT1G10150, AT1G10220, AT1G10280, AT1G10300, AT1G10350, AT1G10410, AT1G10417, AT1G10440, AT1G10530, AT1G10650, AT1G10657, AT1G10750, AT1G11040, AT1G11050, AT1G11112, AT1G11120, AT1G11175, AT1G11200,
AT1G11220, AT1G11230, AT1G11320, AT1G11330, AT1G11380, AT1G11440, AT1G11670, AT1G11740, AT1G11785, AT1G11850, AT1G11920, AT1G11925, AT1G12000, AT1G12064, AT1G12211, AT1G12390, AT1G12423, AT1G12440, AT1G12451, AT1G12460, AT1G12470, AT1G12570, AT1G12730, AT1G13050, AT1G13200,
AT1G13230, AT1G13350, AT1G13410, AT1G13910, AT1G14170, AT1G14180, AT1G14225, AT1G14230, AT1G14430, AT1G14450, AT1G14455, AT1G14560, AT1G14570, AT1G14640, AT1G14670, AT1G14688, AT1G15002, AT1G15010, AT1G15140, AT1G15150, AT1G15165, AT1G15170, AT1G15250, AT1G15260, AT1G15385,
AT1G15490, AT1G15600, AT1G15770, AT1G15930, AT1G16000, AT1G16022, AT1G16350, AT1G16570, AT1G16700, AT1G16825, AT1G16830, AT1G16858, AT1G16860, AT1G16940, AT1G16950, AT1G17160, AT1G17285, AT1G17430, AT1G17450, AT1G17490, AT1G17910, AT1G17960, AT1G17970, AT1G18170, AT1G18265,
AT1G18486, AT1G18550, AT1G18560, AT1G18720, AT1G18820, AT1G18830, AT1G19140, AT1G19170, AT1G19200, AT1G19470, AT1G19485, AT1G19620, AT1G19720, AT1G19930, AT1G19970, AT1G19980, AT1G20220, AT1G20290, AT1G20310, AT1G20460, AT1G20490, AT1G20540, AT1G20816, AT1G21440, AT1G21470,
AT1G21530, AT1G21590, AT1G21630, AT1G21740, AT1G21928, AT1G21930, AT1G21950, AT1G22060, AT1G22120, AT1G22230, AT1G22290, AT1G22410, AT1G22470, AT1G22660, AT1G22670, AT1G23040, AT1G23110, AT1G23120, AT1G23205, AT1G23220, AT1G23300, AT1G23350, AT1G23450, AT1G23560, AT1G23640,
AT1G23650, AT1G23724, AT1G24010, AT1G24030, AT1G24130, AT1G24140, AT1G24230, AT1G24310, AT1G24530, AT1G24560, AT1G24600, AT1G24610, AT1G24735, AT1G26160, AT1G26200, AT1G26208, AT1G26300, AT1G26370, AT1G26470, AT1G26520, AT1G26530, AT1G26580, AT1G26620, AT1G26640, AT1G26730,
AT1G26815, AT1G26900, AT1G26940, AT1G27150, AT1G27461, AT1G27570, AT1G27580, AT1G27590, AT1G27640, AT1G27695, AT1G27890, AT1G28100, AT1G28120, AT1G28150, AT1G28281, AT1G28690, AT1G28720, AT1G28815, AT1G28820, AT1G28830, AT1G29070, AT1G29160, AT1G29240, AT1G29290, AT1G29450,
AT1G29640, AT1G29670, AT1G29680, AT1G29730, AT1G29880, AT1G30080, AT1G30350, AT1G30430, AT1G30590, AT1G30660, AT1G30730, AT1G30755, AT1G30780, AT1G30880, AT1G30890, AT1G30960, AT1G31130, AT1G31240, AT1G31300, AT1G31310, AT1G31380, AT1G31400, AT1G31490, AT1G31620, AT1G31710,
AT1G31720, AT1G32090, AT1G32172, AT1G32280, AT1G32410, AT1G32460, AT1G32520, AT1G32530, AT1G32630, AT1G32780, AT1G32920, AT1G32928, AT1G33265, AT1G33415, AT1G33480, AT1G33530, AT1G33925, AT1G34040, AT1G34047, AT1G34392, AT1G34418, AT1G34480, AT1G35180, AT1G35181, AT1G35333,
AT1G35420, AT1G36320, AT1G36675, AT1G36970, AT1G36990, AT1G42440, AT1G44478, AT1G44542, AT1G44608, AT1G44740, AT1G44970, AT1G45229, AT1G45231, AT1G45242, AT1G45248, AT1G45545, AT1G46554, AT1G46696, AT1G47280, AT1G47330, AT1G47395, AT1G47450, AT1G47495, AT1G47497, AT1G47530,
AT1G47900, AT1G47940, AT1G47970, AT1G47980, AT1G48060, AT1G48160, AT1G48190, AT1G48195, AT1G48200, AT1G48210, AT1G48280, AT1G48400, AT1G48450, AT1G48460, AT1G48570, AT1G48610, AT1G49245, AT1G49260, AT1G49470, AT1G49520, AT1G49650, AT1G49800, AT1G49952, AT1G49990, AT1G50040,
AT1G50140, AT1G50270, AT1G50510, AT1G50620, AT1G50691, AT1G50750, AT1G50890, AT1G50930, AT1G50954, AT1G51055, AT1G51130, AT1G51210, AT1G51310, AT1G51400, AT1G51530, AT1G51540, AT1G51650, AT1G51745, AT1G51970, AT1G52070, AT1G52100, AT1G52140, AT1G52415, AT1G52540, AT1G52620,
AT1G52680, AT1G52820, AT1G52825, AT1G52990, AT1G53025, AT1G53190, AT1G53290, AT1G53330, AT1G53460, AT1G53550, AT1G53801, AT1G53935, AT1G54385, AT1G54500, AT1G54610, AT1G54670, AT1G54700, AT1G54775, AT1G54840, AT1G54920, AT1G55040, AT1G55210, AT1G55475, AT1G55535, AT1G55805,
AT1G56040, AT1G56045, AT1G56140, AT1G56242, AT1G56345, AT1G56350, AT1G56385, AT1G56400, AT1G56700, AT1G56720, AT1G57590, AT1G57610, AT1G57660, AT1G57765, AT1G57980, AT1G58025, AT1G58037, AT1G58060, AT1G58070, AT1G58110, AT1G58220, AT1G58225, AT1G58242, AT1G58265, AT1G58420,
AT1G59453, AT1G60010, AT1G60095, AT1G60400, AT1G60410, AT1G60680, AT1G60783, AT1G60890, AT1G61270, AT1G61310, AT1G61320, AT1G61420, AT1G61470, AT1G61475, AT1G61490, AT1G61670, AT1G61960, AT1G62050, AT1G62210, AT1G62225, AT1G62305, AT1G62333, AT1G62370, AT1G62421, AT1G62530,
AT1G62680, AT1G62770, AT1G62863, AT1G62978, AT1G63070, AT1G63100, AT1G63140, AT1G63230, AT1G63550, AT1G63580, AT1G64140, AT1G64142, AT1G64180, AT1G64255, AT1G64290, AT1G64330, AT1G64340, AT1G64370, AT1G64405, AT1G64583, AT1G64610, AT1G64680, AT1G64880, AT1G64890, AT1G65000,
AT1G65180, AT1G65810, AT1G65870, AT1G65907, AT1G66110, AT1G66210, AT1G66220, AT1G66310, AT1G66440, AT1G66510, AT1G67020, AT1G67025, AT1G67050, AT1G67130, AT1G67148, AT1G67328, AT1G67350, AT1G67570, AT1G67635, AT1G67700, AT1G67850, AT1G67920, AT1G68030, AT1G68110, AT1G68185,
AT1G68270, AT1G68710, AT1G68780, AT1G68860, AT1G68920, AT1G69000, AT1G69030, AT1G69190, AT1G69420, AT1G69470, AT1G69570, AT1G69587, AT1G69760, AT1G69890, AT1G69990, AT1G70030, AT1G70185, AT1G70200, AT1G70400, AT1G70505, AT1G70570, AT1G71000, AT1G71110, AT1G71280, AT1G71290,
AT1G71360, AT1G71690, AT1G71710, AT1G71730, AT1G71740, AT1G72010, AT1G72141, AT1G72175, AT1G72180, AT1G72230, AT1G72240, AT1G72290, AT1G72350, AT1G72410, AT1G72416, AT1G72500, AT1G72510, AT1G72570, AT1G72820, AT1G72950, AT1G72960, AT1G73066, AT1G73350, AT1G73530, AT1G73550,
AT1G73890, AT1G74060, AT1G74300, AT1G74440, AT1G74510, AT1G74640, AT1G74730, AT1G74790, AT1G74800, AT1G74820, AT1G75163, AT1G75166, AT1G75290, AT1G75295, AT1G75370, AT1G75460, AT1G75530, AT1G75560, AT1G75570, AT1G75580, AT1G75590, AT1G75600, AT1G75670, AT1G75891, AT1G75970,
AT1G76065, AT1G76070, AT1G76170, AT1G76190, AT1G76270, AT1G76550, AT1G76610, AT1G76800, AT1G76878, AT1G77010, AT1G77060, AT1G77122, AT1G77480, AT1G77520, AT1G77550, AT1G77560, AT1G77570, AT1G77610, AT1G77620, AT1G77670, AT1G77700, AT1G77770, AT1G77815, AT1G77830, AT1G77840,
AT1G77855, AT1G78030, AT1G78460, AT1G78480, AT1G78560, AT1G78640, AT1G78922, AT1G78930, AT1G79290, AT1G79300, AT1G79540, AT1G79640, AT1G79950, AT1G80150, AT1G80245, AT1G80380, AT1G80510, AT1G80520, AT1G80530, AT1G80640, AT1G80745, AT2G01010, AT2G01023, AT2G01460, AT2G01510,
AT2G01600, AT2G01610, AT2G01720, AT2G01740, AT2G01800, AT2G02023, AT2G02030, AT2G02061, AT2G02160, AT2G02550, AT2G02835, AT2G03110, AT2G03200, AT2G03260, AT2G03490, AT2G03560, AT2G03931, AT2G04230, AT2G04235, AT2G04390, AT2G04570, AT2G04680, AT2G04700, AT2G04870, AT2G04910,
AT2G05060, AT2G05518, AT2G05645, AT2G05812, AT2G05830, AT2G05910, AT2G06000, AT2G06002, AT2G06020, AT2G06040, AT2G06845, AT2G07360, AT2G08986, AT2G10020, AT2G10970, AT2G10975, AT2G12462, AT2G13350, AT2G13422, AT2G13450, AT2G13660, AT2G13665, AT2G13720, AT2G13840, AT2G14255,
AT2G14288, AT2G14289, AT2G14460, AT2G14635, AT2G14710, AT2G14860, AT2G14870, AT2G15320, AT2G15590, AT2G15630, AT2G15695, AT2G15980, AT2G16005, AT2G16016, AT2G16200, AT2G16510, AT2G16586, AT2G16592, AT2G16668, AT2G16760, AT2G16870, AT2G16930, AT2G16940, AT2G16990, AT2G17500,
AT2G17556, AT2G17787, AT2G17830, AT2G18010, AT2G18110, AT2G18240, AT2G18370, AT2G18465, AT2G18560, AT2G18570, AT2G18600, AT2G18720, AT2G18770, AT2G18850, AT2G18890, AT2G18917, AT2G18938, AT2G19050, AT2G19080, AT2G19150, AT2G19160, AT2G19300, AT2G19360, AT2G19385, AT2G19710,
AT2G19750, AT2G20050, AT2G20280, AT2G20440, AT2G20450, AT2G20921, AT2G20970, AT2G21185, AT2G21200, AT2G21340, AT2G21430, AT2G21500, AT2G21570, AT2G21630, AT2G21990, AT2G22270, AT2G22370, AT2G22380, AT2G22420, AT2G22530, AT2G22620, AT2G22650, AT2G22750, AT2G22805, AT2G22880,
AT2G22890, AT2G22930, AT2G23210, AT2G23230, AT2G23400, AT2G23450, AT2G23520, AT2G23780, AT2G23820, AT2G23840, AT2G24030, AT2G24130, AT2G24530, AT2G24580, AT2G24645, AT2G24650, AT2G24693, AT2G24780, AT2G24960, AT2G25185, AT2G25270, AT2G25280, AT2G25300, AT2G25530, AT2G25670,
AT2G25910, AT2G26090, AT2G26100, AT2G26135, AT2G26355, AT2G26600, AT2G26690, AT2G26730, AT2G26750, AT2G26850, AT2G27200, AT2G27270, AT2G27315, AT2G27430, AT2G27460, AT2G27610, AT2G27730, AT2G27740, AT2G27850, AT2G27940, AT2G28240, AT2G28330, AT2G28460, AT2G28770, AT2G28790,
AT2G28940, AT2G28960, AT2G28970, AT2G28990, AT2G29020, AT2G29040, AT2G29210, AT2G29340, AT2G29360, AT2G29600, AT2G29710, AT2G30150, AT2G30350, AT2G30362, AT2G30530, AT2G30650, AT2G30680, AT2G30720, AT2G30730, AT2G31005, AT2G31010, AT2G31141, AT2G31210, AT2G31432, AT2G31620,
AT2G31710, AT2G31730, AT2G31740, AT2G31800, AT2G31810, AT2G31850, AT2G32090, AT2G32110, AT2G32150, AT2G32190, AT2G32240, AT2G32430, AT2G32487, AT2G32500, AT2G32760, AT2G33175, AT2G33360, AT2G33510, AT2G33520, AT2G33705, AT2G33710, AT2G33720, AT2G33730, AT2G33840, AT2G33850,
AT2G33920, AT2G34020, AT2G34170, AT2G34186, AT2G34190, AT2G34357, AT2G34590, AT2G34800, AT2G35208, AT2G35380, AT2G35470, AT2G35480, AT2G35580, AT2G35585, AT2G35765, AT2G35820, AT2G35880, AT2G36240, AT2G36280, AT2G36290, AT2G36295, AT2G36330, AT2G36410, AT2G36430, AT2G36500,
AT2G36670, AT2G36724, AT2G36770, AT2G36881, AT2G36916, AT2G37030, AT2G37130, AT2G37200, AT2G37370, AT2G37478, AT2G37480, AT2G37670, AT2G38152, AT2G38240, AT2G38304, AT2G38350, AT2G38390, AT2G38544, AT2G38550, AT2G38740, AT2G38780, AT2G38823, AT2G38870, AT2G39110, AT2G39280,
AT2G39650, AT2G39710, AT2G39865, AT2G39870, AT2G39960, AT2G40008, AT2G40070, AT2G40116, AT2G40230, AT2G40240, AT2G40290, AT2G40400, AT2G40800, AT2G40990, AT2G41040, AT2G41170, AT2G41233, AT2G41312, AT2G41360, AT2G41415, AT2G41450, AT2G41473, AT2G41475, AT2G41600, AT2G41610,
AT2G41640, AT2G41905, AT2G42060, AT2G42100, AT2G42130, AT2G42150, AT2G42170, AT2G42300, AT2G42310, AT2G42320, AT2G42425, AT2G42480, AT2G42485, AT2G42510, AT2G42710, AT2G42760, AT2G42835, AT2G42860, AT2G42990, AT2G43018, AT2G43110, AT2G43160, AT2G43210, AT2G43220, AT2G43261,
AT2G43420, AT2G43440, AT2G43445, AT2G43470, AT2G43700, AT2G43870, AT2G43871, AT2G43960, AT2G44120, AT2G44130, AT2G44230, AT2G44250, AT2G44280, AT2G44300, AT2G44310, AT2G44410, AT2G44430, AT2G44630, AT2G44770, AT2G44820, AT2G45040, AT2G45300, AT2G45340, AT2G45590, AT2G45685,
AT2G45750, AT2G45810, AT2G46160, AT2G46230, AT2G46290, AT2G46320, AT2G46550, AT2G46560, AT2G46567, AT2G46580, AT2G46620, AT2G46850, AT2G46915, AT2G47100, AT2G47350, AT2G47370, AT2G47380, AT2G47440, AT2G47500, AT2G47550, AT2G47660, AT2G47670, AT2G47680, AT2G48030, AT3G01142,
AT3G01322, AT3G01326, AT3G01340, AT3G01400, AT3G01410, AT3G01513, AT3G01690, AT3G01920, AT3G01961, AT3G02065, AT3G02080, AT3G02160, AT3G02315, AT3G02320, AT3G02360, AT3G02420, AT3G02555, AT3G02610, AT3G02790, AT3G02880, AT3G02890, AT3G02930, AT3G02960, AT3G03030, AT3G03060,
AT3G03580, AT3G03610, AT3G03700, AT3G03773, AT3G03890, AT3G03920, AT3G03930, AT3G04000, AT3G04010, AT3G04020, AT3G04140, AT3G04310, AT3G04330, AT3G04360, AT3G04525, AT3G04540, AT3G04650, AT3G04960, AT3G05050, AT3G05060, AT3G05270, AT3G05327, AT3G05390, AT3G05400, AT3G05425,
AT3G05640, AT3G05670, AT3G05725, AT3G05858, AT3G05975, AT3G06130, AT3G06170, AT3G06390, AT3G06440, AT3G06470, AT3G06600, AT3G06610, AT3G06620, AT3G06750, AT3G07010, AT3G07090, AT3G07150, AT3G07300, AT3G07425, AT3G07470, AT3G07480, AT3G07640, AT3G07710, AT3G07720, AT3G07750,
AT3G07820, AT3G08630, AT3G08890, AT3G09010, AT3G09200, AT3G09310, AT3G09450, AT3G09470, AT3G09490, AT3G09570, AT3G09595, AT3G09620, AT3G09630, AT3G09720, AT3G09730, AT3G09800, AT3G09980, AT3G09990, AT3G10040, AT3G10060, AT3G10080, AT3G10116, AT3G10290, AT3G10300, AT3G10320,
AT3G10415, AT3G10590, AT3G10880, AT3G11000, AT3G11100, AT3G11165, AT3G11325, AT3G11590, AT3G11760, AT3G11773, AT3G11780, AT3G11800, AT3G11810, AT3G12130, AT3G12150, AT3G12170, AT3G12510, AT3G12540, AT3G12710, AT3G12760, AT3G12910, AT3G13437, AT3G13440, AT3G13590, AT3G13660,
AT3G13674, AT3G13677, AT3G13760, AT3G13857, AT3G14172, AT3G14250, AT3G14320, AT3G14395, AT3G14580, AT3G14600, AT3G14730, AT3G14960, AT3G15010, AT3G15040, AT3G15070, AT3G15080, AT3G15180, AT3G15410, AT3G15480, AT3G15610, AT3G15630, AT3G15760, AT3G15770, AT3G16160, AT3G16210,
AT3G16432, AT3G16710, AT3G16712, AT3G16880, AT3G16895, AT3G16900, AT3G17130, AT3G17230, AT3G17350, AT3G17500, AT3G17570, AT3G17580, AT3G17890, AT3G18150, AT3G18210, AT3G18215, AT3G18250, AT3G18450, AT3G18560, AT3G18870, AT3G19100, AT3G19370, AT3G19390, AT3G19460, AT3G19740,
AT3G19810, AT3G19895, AT3G20015, AT3G20180, AT3G20360, AT3G20390, AT3G20555, AT3G20557, AT3G20690, AT3G20760, AT3G20978, AT3G21320, AT3G21330, AT3G21340, AT3G21980, AT3G22022, AT3G22080, AT3G22100, AT3G22180, AT3G22220, AT3G22250, AT3G22436, AT3G22450, AT3G22540, AT3G22810,
AT3G22910, AT3G22980, AT3G23160, AT3G23245, AT3G23300, AT3G23310, AT3G23460, AT3G23570, AT3G23860, AT3G23870, AT3G24180, AT3G24190, AT3G24420, AT3G24490, AT3G24516, AT3G24600, AT3G24700, AT3G25030, AT3G25060, AT3G25150, AT3G25160, AT3G25270, AT3G25280, AT3G25410, AT3G25810,
AT3G26040, AT3G26050, AT3G26630, AT3G26730, AT3G26770, AT3G26855, AT3G26950, AT3G26960, AT3G27200, AT3G27220, AT3G27410, AT3G27415, AT3G27470, AT3G27500, AT3G27570, AT3G27630, AT3G27640, AT3G27680, AT3G27880, AT3G27910, AT3G27930, AT3G28040, AT3G28155, AT3G28216, AT3G28220,
AT3G28420, AT3G28440, AT3G28460, AT3G28480, AT3G28530, AT3G28600, AT3G28620, AT3G28880, AT3G29010, AT3G29033, AT3G29080, AT3G29130, AT3G29152, AT3G29180, AT3G29630, AT3G29636, AT3G30160, AT3G30222, AT3G30345, AT3G30370, AT3G30705, AT3G30805, AT3G31402, AT3G31430, AT3G32090,
AT3G32130, AT3G32180, AT3G32896, AT3G32905, AT3G33393, AT3G41761, AT3G41762, AT3G41768, AT3G41979, AT3G42060, AT3G42160, AT3G42380, AT3G42570, AT3G42628, AT3G42630, AT3G43270, AT3G43291, AT3G43610, AT3G43750, AT3G43840, AT3G43880, AT3G44006, AT3G44190, AT3G44326, AT3G44330,
AT3G44610, AT3G44785, AT3G44800, AT3G44850, AT3G45040, AT3G45050, AT3G45200, AT3G45230, AT3G45245, AT3G45490, AT3G45555, AT3G45620, AT3G45680, AT3G45710, AT3G45720, AT3G45770, AT3G45800, AT3G45840, AT3G45920, AT3G46110, AT3G46270, AT3G46280, AT3G46310, AT3G46630, AT3G46650,
AT3G46658, AT3G46680, AT3G46720, AT3G46750, AT3G47050, AT3G47070, AT3G47120, AT3G47130, AT3G47210, AT3G47342, AT3G47836, AT3G47840, AT3G48060, AT3G48115, AT3G48180, AT3G48380, AT3G48390, AT3G48510, AT3G48675, AT3G48810, AT3G48840, AT3G48900, AT3G48940, AT3G48970, AT3G49160,
AT3G49440, AT3G49450, AT3G49560, AT3G49630, AT3G49668, AT3G49725, AT3G49840, AT3G50030, AT3G50120, AT3G50123, AT3G50230, AT3G50280, AT3G50337, AT3G50420, AT3G50690, AT3G50764, AT3G50800, AT3G50840, AT3G51190, AT3G51238, AT3G51250, AT3G51360, AT3G51400, AT3G51560, AT3G51660,
AT3G51670, AT3G51720, AT3G51870, AT3G51915, AT3G51940, AT3G52060, AT3G52070, AT3G52170, AT3G52285, AT3G52550, AT3G52900, AT3G53220, AT3G53294, AT3G53370, AT3G53560, AT3G53650, AT3G53860, AT3G53870, AT3G53890, AT3G53980, AT3G54070, AT3G54085, AT3G54250, AT3G54360, AT3G54363,
AT3G54366, AT3G54680, AT3G54910, AT3G54980, AT3G55060, AT3G55070, AT3G55170, AT3G55180, AT3G55230, AT3G55420, AT3G55570, AT3G55672, AT3G55700, AT3G56310, AT3G56350, AT3G56360, AT3G56410, AT3G56740, AT3G56840, AT3G57100, AT3G57110, AT3G57200, AT3G57340, AT3G57400, AT3G57790,
AT3G57890, AT3G57910, AT3G57950, AT3G58193, AT3G58196, AT3G58200, AT3G58220, AT3G58260, AT3G58310, AT3G58330, AT3G58440, AT3G58450, AT3G58580, AT3G58950, AT3G59000, AT3G59110, AT3G59450, AT3G59455, AT3G59460, AT3G59470, AT3G59840, AT3G59890, AT3G60050, AT3G60060, AT3G60075,
AT3G60080, AT3G60210, AT3G60260, AT3G60286, AT3G60340, AT3G60370, AT3G60590, AT3G60710, AT3G60770, AT3G60780, AT3G60960, AT3G60972, AT3G61113, AT3G61260, AT3G61270, AT3G61310, AT3G61320, AT3G61389, AT3G61550, AT3G61678, AT3G61680, AT3G61690, AT3G61715, AT3G61720, AT3G61723,
AT3G62040, AT3G62050, AT3G62120, AT3G62180, AT3G62336, AT3G62590, AT3G62710, AT3G62790, AT3G62810, AT3G62960, AT3G62988, AT3G62990, AT3G63090, AT3G66652, AT4G00250, AT4G00590, AT4G00695, AT4G00700, AT4G00880, AT4G00920, AT4G00990, AT4G01023, AT4G01335, AT4G01355, AT4G01780,
AT4G01883, AT4G01920, AT4G02055, AT4G02200, AT4G02300, AT4G02370, AT4G02420, AT4G02940, AT4G03380, AT4G03405, AT4G03410, AT4G03420, AT4G03480, AT4G03505, AT4G03570, AT4G03600, AT4G03723, AT4G03827, AT4G04200, AT4G04340, AT4G04370, AT4G04480, AT4G04630, AT4G04670, AT4G04980,
AT4G05040, AT4G05091, AT4G05095, AT4G05460, AT4G05632, AT4G06599, AT4G06639, AT4G07666, AT4G08210, AT4G08345, AT4G08351, AT4G08360, AT4G08460, AT4G08530, AT4G08690, AT4G08800, AT4G09012, AT4G09110, AT4G09130, AT4G09530, AT4G09649, AT4G09780, AT4G09784, AT4G09810, AT4G09830,
AT4G10030, AT4G10190, AT4G10430, AT4G10510, AT4G10660, AT4G10800, AT4G11000, AT4G11177, AT4G11355, AT4G11393, AT4G11430, AT4G11450, AT4G11860, AT4G11910, AT4G11911, AT4G11970, AT4G12280, AT4G12380, AT4G12540, AT4G12650, AT4G12670, AT4G12870, AT4G13000, AT4G13010, AT4G13100,
AT4G13130, AT4G13180, AT4G13500, AT4G13615, AT4G13780, AT4G13790, AT4G13860, AT4G13960, AT4G13965, AT4G13990, AT4G13992, AT4G14103, AT4G14120, AT4G14190, AT4G14320, AT4G14368, AT4G14380, AT4G14900, AT4G14920, AT4G15010, AT4G15020, AT4G15240, AT4G15260, AT4G15545, AT4G15710
